Transcription factor: CrebA (Cyclic-AMP response element binding protein A)
Species: Drosophila melanogaster
Database: TFLink, small-scale evidence

Targets (2):
- SrpRalpha (Signal recognition particle receptor alpha): genetic interference [REDfly]; PMID 15901661, 20965965
- 128up (upstream of RpIII128): genetic interference [REDfly]; PMID 15901661, 20965965
